TG(20:3(5Z,8Z,11Z)/16:0/20:4(8Z,11Z,14Z,17Z))
Homo sapiens, Harmonizome dataset HMDB Metabolites of Enzymes

Link: http://www.hmdb.ca/metabolites/HMDB50918
Set type: metabolite
Association: protein-metabolite associations by manual literature curation
Measurement: association by literature curation

Genes (34):
CPT2, DGAT1, PNLIP, CETP, PNPLA3, DGAT2, CES1, MOGAT2, MOGAT3, APOE, APOC3, PNPLA4, APOA5, PLB1, APOA4, LIPE, MGLL, LPL, CPT1A, MTTP, APOB, LIPC, APOA1, LIPF, SLC27A1,
PNLIPRP1, CEL, PNLIPRP2, MOGAT1, CD36, CPT1B, LIPA, P4HB, LIPG
